transcription factor TFIID complex (GO:0005669)
Danio rerio, FishEnrichr library GO Cellular Component 2018

Set type: genes annotated to a Gene Ontology cellular component

Genes (20):
- cxxc1a (CXXC finger protein 1a)
- cxxc1b (CXXC finger protein 1b)
- si:dkey-219c3
- supt3h (SPT3 homolog, SAGA and STAGA complex component)
- taf1 (TAF1 RNA polymerase II, TATA box binding protein (TBP)-associated factor)
- taf11 (TAF11 RNA polymerase II, TATA box binding protein (TBP)-associated factor)
- taf12 (TAF12 RNA polymerase II, TATA box binding protein (TBP)-associated factor)
- taf13 (TATA-box binding protein associated factor 13)
- taf2 (TAF2 RNA polymerase II, TATA box binding protein (TBP)-associated factor)
- taf3 (TAF3 RNA polymerase II, TATA box binding protein (TBP)-associated facto)
- taf4 (TATA-box binding protein associated factor 4)
- taf4b (TAF4B RNA polymerase II, TATA box binding protein (TBP)-associated factor)
- taf6 (TAF6 RNA polymerase II, TATA box binding protein (TBP)-associated factor)
- taf6l (TAF6-like RNA polymerase II, p300/CBP-associated factor (PCAF)-associated factor)
- taf7 (TAF7 RNA polymerase II, TATA box binding protein (TBP)-associated factor)
- taf8 (TAF8 RNA polymerase II, TATA box binding protein (TBP)-associated factor)
- taf9 (TAF9 RNA polymerase II, TATA box binding protein (TBP)-associated factor)
- tbp (TATA box binding protein)
- tbpl1 (TBP-like 1)
- tbpl2 (TATA box binding protein like 2)
